# severe congenital neutropenia 4

Organism: Mus musculus
Source: Alliance of Genome Resources disease annotations
Evidence codes: IEA electronic annotation

A severe congenital neutropenia that has material basis in homozygous or compound heterozygous mutation in the G6PC3 gene on chromosome 17q21.31.

Associated genes (1):
- G6pc3 (glucose 6 phosphatase, catalytic, 3): implicated via orthology, IEA based on G6PC3 (Hsa)

Identifier: DOID:0112136
Synonyms: autosomal recessive severe congenital neutropenia due to G6PC3 deficiency; G6PC3-RELATED CONDITION; SCN4; severe congenital neutropenia, autosomal recessive 4; severe congenital neutropenia-pulmonary hypertension-superficial venous angiectasis syndrome
Parent terms: is a severe congenital neutropenia; is a autosomal recessive disease
